# autosomal recessive spinocerebellar ataxia 16

Organism: Homo sapiens
Source: Alliance of Genome Resources disease annotations
Evidence codes: IAGP association of genotype and phenotype; IEA electronic annotation

An autosomal recessive cerebellar ataxia that is characterized by truncal and limb ataxia resulting in gait instability and that has material basis in homozygous or compound heterozygous mutation in the STUB1 gene on chromosome 16p13.

Associated genes (1):
- STUB1 (STIP1 homology and U-box containing protein 1): implicated via orthology, IEA based on Stub1 (Mmu) | implicated, IAGP

Identifier: DOID:0080029
Synonyms: SCAR16
Parent terms: is a autosomal recessive cerebellar ataxia
